# GLUD1

Organism: Homo sapiens
Source: miEAA, NPInter mature

microRNAs (87):
hsa-miR-103a-2-5p, hsa-miR-105-3p, hsa-miR-107, hsa-miR-1179, hsa-miR-1185-5p, hsa-miR-1206, hsa-miR-1208, hsa-miR-124-3p, hsa-miR-1244, hsa-miR-1256, hsa-miR-125a-3p, hsa-miR-126-3p, hsa-miR-1265, hsa-miR-137-3p, hsa-miR-138-2-3p, hsa-miR-15a-3p, hsa-miR-15b-3p, hsa-miR-16-1-3p, hsa-miR-185-3p, hsa-miR-186-3p, hsa-miR-193b-3p, hsa-miR-195-3p, hsa-miR-200b-3p, hsa-miR-200c-3p, hsa-miR-21-3p,
hsa-miR-214-3p, hsa-miR-26a-1-3p, hsa-miR-26a-2-3p, hsa-miR-298, hsa-miR-30a-3p, hsa-miR-30b-3p, hsa-miR-30c-1-3p, hsa-miR-30d-3p, hsa-miR-30e-3p, hsa-miR-3119, hsa-miR-3120-3p, hsa-miR-3133, hsa-miR-3163, hsa-miR-3167, hsa-miR-3188, hsa-miR-320e, hsa-miR-335-3p, hsa-miR-340-3p, hsa-miR-374a-3p, hsa-miR-374b-3p, hsa-miR-410-3p, hsa-miR-424-3p, hsa-miR-425-3p, hsa-miR-4270, hsa-miR-4289,
hsa-miR-429, hsa-miR-4291, hsa-miR-4306, hsa-miR-4310, hsa-miR-4320, hsa-miR-4328, hsa-miR-452-3p, hsa-miR-489-3p, hsa-miR-493-3p, hsa-miR-497-3p, hsa-miR-503-5p, hsa-miR-506-3p, hsa-miR-512-3p, hsa-miR-518a-3p, hsa-miR-520d-3p, hsa-miR-524-3p, hsa-miR-527, hsa-miR-545-3p, hsa-miR-548c-3p, hsa-miR-548q, hsa-miR-577, hsa-miR-579-3p, hsa-miR-580-3p, hsa-miR-586, hsa-miR-590-3p,
hsa-miR-600, hsa-miR-625-3p, hsa-miR-646, hsa-miR-656-3p, hsa-miR-664a-3p, hsa-miR-6838-5p, hsa-miR-761, hsa-miR-876-3p, hsa-miR-890, hsa-miR-922, hsa-miR-93-3p, hsa-miR-944
